Organism: Homo sapiens
Source: Alliance of Genome Resources disease annotations
Evidence codes: IDA direct assay; IEA electronic annotation; IEP expression pattern; IMP mutant phenotype

Associated genes (16):
- THBD (thrombomodulin): implicated, IDA PMID:23952647; IMP PMID:21569368
- PLAT (plasminogen activator, tissue type): marker, IEP PMID:23726093 | implicated via orthology, IEA based on Plat (Rno)
- IL6 (interleukin 6): implicated via orthology, IEA based on Il6 (Rno) | marker, IEP PMID:16613997; IEP PMID:16518755
- F13A1 (coagulation factor XIII A chain): implicated, IDA PMID:16642548
- SERPINC1 (serpin family C member 1): implicated via orthology, IEA based on serpinc1 (Dre) | implicated, IDA PMID:2679067
- F3 (coagulation factor III, tissue factor): marker, IEP PMID:8914465 | marker via orthology, IEA based on F3 (Rno) | implicated, IDA PMID:3802033
- IL10 (interleukin 10): marker, IEP PMID:16613997
- TFPI (tissue factor pathway inhibitor): marker, IEP PMID:11074537; IEP PMID:8914465 | marker via orthology, IEA based on Tfpi (Rno) | implicated, IDA PMID:8292719; IDA PMID:8929465
- FGA (fibrinogen alpha chain): marker via orthology, IEA based on Fga (Rno)
- SERPINE1 (serpin family E member 1): marker via orthology, IEA based on Serpine1 (Rno)
- TNF (tumor necrosis factor): marker, IEP PMID:16518755
- GP6 (glycoprotein VI platelet): marker, IEP PMID:24325877
- ELANE (elastase, neutrophil expressed): marker, IEP PMID:20655560; IEP PMID:10912863
- ADAMTS13 (ADAM metallopeptidase with thrombospondin type 1 motif 13): marker, IEP PMID:16189276
- F2 (coagulation factor II, thrombin): marker, IEP PMID:19682336; IEP PMID:1336986 | implicated via orthology, IEA based on F2 (Rno)
- PROC (protein C, inactivator of coagulation factors Va and VIIIa): marker, IEP PMID:10936861

Disease: disseminated intravascular coagulation
A disorder characterized by procoagulant substances entering the general circulation causing a systemic thrombotic process. The activation of the clotting mechanism may arise from any of a number of disorders. A majority of the patients manifest skin lesions, sometimes leading to PURPURA FULMINANS.
Identifier: DOID:11247
Synonyms: Consumption Coagulopathies; Consumption Coagulopathy; defibrination syndrome; DIC; diffuse or disseminated intravascular coagulation
Parent terms: is a blood coagulation disease; is a hemorrhagic disease; is a thrombophilia
Child terms with annotated genes: DIC in newborn (1)
